Organism: Rattus norvegicus
Source: Gene Ontology annotations
Aspect: cellular component
Evidence codes: IEA electronic annotation; ISO sequence orthology; ISS sequence or structural similarity

Genes annotated directly (2):
- Alox5 (arachidonate 5-lipoxygenase): located in, ISS; IEA; ISO
- Cd2ap (CD2-associated protein): is active in, ISO

Genes annotated directly: located in, ISO (9):
Cacybp, Ccar1, Nradd, Plaat1, Ptges, Tubb3, Tubb4a, Tubb4b, Tubb6

Genes annotated directly: located in, IEA; ISO (5):
Tubb5, Igf2r, Bche, Sorl1, App

GO term: nuclear envelope lumen
The region between the two lipid bilayers of the nuclear envelope; 20-40 nm wide.
Identifier: GO:0005641
Synonyms: nuclear intermembrane space; perinuclear space
Parent terms: is a organelle envelope lumen; part of nuclear envelope
